GO term: ammonium transmembrane transport
Species: Caenorhabditis elegans
Database: Gene Ontology annotations
Description: The process in which ammonium is transported across a membrane. Ammonium is the cation NH4+.
Identifier: GO:0072488
Synonyms: ammonium membrane transport
Parent terms: is a transmembrane transport; is a nitrogen compound transport
Aspect: biological process
Evidence codes: IBA biological aspect of ancestor; IEA electronic annotation; IGI genetic interaction; ISS sequence or structural similarity

Genes annotated directly (2):
- rhr-1 (Ammonium transporter AmtB-like domain-containing protein): involved in, IGI with SGD:S000003353, SGD:S000005086, SGD:S000006342 PMID:25740900; IEA; IBA
- rhr-2 (Ammonium transporter AmtB-like domain-containing protein): involved in, IEA; IBA; ISS PMID:25740900

Genes annotated directly: involved in, IEA; IBA (4):
- amt-1 (Putative ammonium transporter 1)
- amt-2 (Putative ammonium transporter 2)
- amt-3 (Putative ammonium transporter 3)
- amt-4 (Ammonium transporter)
